Set: neural crest cell fate specification (GO:0014036)
Species: Danio rerio
Database: FishEnrichr library GO Biological Process GeneRIF Predicted zscore
Set type: genes predicted for the term from their co-expression with genes already linked to it

Genes (99):
actl6a, ajuba, alcamb, apela, arf1, arf5, bmp2b, cad, carm1, ccnd1, cdk1, cdkn1ca, cdx4, cers2b, crabp2b, dbx1b, ddx27, ddx39ab, dhfr, dkc1, dla, dld, dlx3b, dpy30, dvl2,
elavl1a, ephb4b, etv4, ewsr1a, fbl, foxd3, foxi1, frem1b, fzd7a, gar1, gbx2, gli2a, gli2b, gpc4, greb1, hcfc1a, hdac1, her1, her8a, hes3, hes6, hoxb1a, hoxd4a, hspb1, id1,
igf2bp1, lama1, lamb1a, meis3, meox1, myf5, nkx2.7, nog1, nolc1, nop10, nucleolin, olig4, otx2a, paics, pbx4, pcdh18b, pcna, pes1, prim1, prpf8, prps1a, qkia, rarab, rax, ryk,
sae1, sec31a, selenoh, selenon, serpinh1b, smarca4a, smarcc1a, smo, snai1a, snai1b, snu13b, sox11a, sox19a, sox2, ssrp1a, tfap2a, tp53, ttk, utp25, vangl2, wnt5b, yap1, ybx1, zbtb16a
